Organism: Homo sapiens
Source: Harmonizome dataset COMPARTMENTS Text-mining Protein Localization Evidence Scores 2025
Set type: cellular component
Association: protein-cellular component associations from automated text-mining of biomedical literature
Measurement: association by text-mining

Genes (1000):
BCL2, IL1B, TNF, CD8A, IFNG, TP53, GAPDH, INS, TGFB1, CASP3, AKT1, CD4, PIK3CA, PIK3CG, IL6, PIK3CB, ANXA5, CYCS, MTOR, EGFR, CTNNB1, IL10, EGF, FN1, APP,
MYC, TLR4, BAX, IL2, ERBB2, SRC, STAT3, MAPK3, CD44, PTPRC, DNAH8, IL4, ACE2, MMP9, CD274, CXCL8, CCL2, IL1A, HIF1A, CASP9, JUN, CCND1, ICAM1, ITGAM, ESR1,
NFKB1, PTEN, PIK3C3, CASP8, CALM3, BCL2L1, IGF1, CD19, CALML3, CALML5, CALML6, CALML4, CSF2, FCGR3B, APOE, GSK3B, CD34, TLR2, BDNF, CD28, ERVW-1, PECAM1, LOC124905743, CXCR4, CASP1,
HSPA4, ACE, PPARG, IL18, EIF2AK3, PARP1, FOXP3, CAV1, MMP2, MYH14, SLC2A4, CYBB, PTGS2, CTLA4, CDH2, VCAM1, PRKACB, BECN1, CD86, TJP1, PRKACG, IFNB1, RHOA, HMOX1, CD63,
HSP90AA1, MYD88, SCARB1, HSP90AB1, KIT, IFNA1, ABCB1, CD80, CREB1, NFKBIA, IL13, CXCL12, INSR, TFRC, PSEN1, CD40, CGAS, GPX3, KDR, CD36, ITGAX, GPX2, STAT1, PPARGC1A, FASLG,
FURIN, GPX7, GPT, SIRT1, GPX5, GPX8, ABCG2, HSPA5, CCL5, TMPRSS2, GPX6, CD9, GCG, LAMP1, CDC42, FOS, SCARB2, SLCO6A1, OCLN, CD68, LEP, ERVFRD-1, NOTCH1, ERV3-1, SLC2A1,
VWF, H3-4, H3-5, H3-7, NTRK1, RPS6KB1, SNCA, JAK2, NGF, ATF6, IRF3, SELL, CD81, PCNA, VCL, TLR3, SMAD2, VDAC1, TNFRSF1A, CCR5, PDCD1, NCAM1, ATG5, ATP12A, MAP1LC3B,
BRAF, ATP4A, BACE1, IGF1R, F3, C3, SNAI1, FGF7, TLR9, NOX4, PLEK, ADAM17, ERN1, CANX, GFAP, PLEK2, THY1, IL5, NFE2L2, ITGB1, GZMB, MUC1, SOX2, RUNX2, GJA1,
CD40LG, DPP4, XBP1, B2M, CD69, IRS1, CCL3, RIGI, FGF10, POMC, TRPV1, HMGCR, CDKN2A, PROM1, MCL1, EPCAM, EDN1, CFTR, PGR, SMAD3, SDHC, FGF4, FGF8, LOX, IL15,
LCK, NCF1, FGF9, DNTT, SYK, MPO, TLR7, TNFSF11, SQSTM1, KNG1, PPARA, CSF3, AIF1, MAPK8, TAC1, BIRC5, TSG101, BCL2L11, FGF3, FGF18, FGF5, CDK4, CD38, FGF17, CALR,
FGF20, FGF16, MAP2K1, CXCL1, FGF6, ADIPOQ, CCR7, CD247, FGF22, CSF1, LGALS4, SHH, PINK1, KCNA3, ITIH4, GPX4, SYP, PPIG, LMNB1, MRC1, IL7, ATM, ADRB2, XDH, RAB5A,
TBK1, ERBB3, PLG, ABCA1, SMAD4, ADAM10, RYR2, MMP14, CDH5, FOXO1, GSDMD, ARRB2, ITGA2B, ULK1, VTN, ESR2, LTF, SELE, POU5F1, SDC1, ATG7, TIMP1, MMUT, HMGB1, ENG,
CDK2, CCR2, NOX1, TNFRSF9, CD47, PTK2, NT5E, GRIA1, BGLAP, GOLPH3, ITGB2, SST, GRB2, IL3, FCGR2A, PKM, MFN2, LOC102724560, TRAF6, JAG1, TH, MMP3, SOD1, SERPINE1, CEACAM5,
GLB1, SREBF1, CD276, FCGR2B, CDPF1, PDGFRB, CCL4, CTSS, IDO1, NANOG, ARRB1, BCR, FYN, PLAT, OXT, GSR, CD55, DMD, CYP3A4, JAK1, STAT5B, CTRB1, GRIN2B, ALK, CTSB,
STAT5A, HRAS, KLRK1, EIF2AK2, MDM2, CTRB2, KEAP1, EZR, CD163, CD27, FLT1, APAF1, ERBB4, HDAC9, HAVCR2, RAB11A, BMP2, SOD2, MAPK1, RYR1, FOXO3, KITLG, SDHB, ABL1, CD59,
MAPT, PTPN11, COX4I1, VIM, POTEF, CD24, TNFRSF10B, CXCL9, APOA1, HPRT1, SLC6A3, CYBA, FGFR1, CKM, LYN, IL22, UCP1, FADD, CCN2, TOMM20, DNM1L, CLDN1, LAG3, ZEB1, RBFOX3,
CCNB1, CKB, CX3CR1, BSG, FGF13, IL33, GNAQ, TPM3, TBL1X, AGTR1, CDK1, CSF1R, KCNH2, HSPA8, MAOB, FOLH1, ITPR1, IL7R, PRKCA, HLA-A, CKMT1B, XIAP, NRAS, CKMT2, ITGB3,
NPPA, SNAI2, COL1A1, PDGFRA, BRCA1, CD5, GABARAPL1, CXCR3, ATG12, RABIF, CLDN7, ANPEP, GABARAPL2, ADCY10, APOB, SDHA, FCGR1A, IDH1, NTRK2, H2BC21, ENTPD1, IKBKB, SOX9, DUOX1, BMP4,
MSN, TGFA, NCF2, TLN1, MYB, TNFRSF10A, IL1R1, PRG2, MAVS, CD2, IGF2, ZAP70, BTK, PDCD1LG2, LMNA, ABCC1, HSPD1, CTRL, RIPK1, ELANE, IFIH1, SCN5A, ITPR3, TGFBR1, GLI1,
PXDN, NQO1, PSEN2, GRIN2A, NES, TGFBR2, MLKL, IL6R, CASP7, PRKN, GPER1, MMP13, ACHE, SLC2A2, MMP7, TFAM, PTCH1, THBS1, LCN2, RDX, STIM1, DIABLO, CA9, CTSD, CCNA2,
KLF4, MAOA, FASN, LOC102723407, LDHA, RET, CACNA1C, FLT3, TLN2, TBX21, TNFSF10, CXCR2, EEA1, ANXA2, AXIN1, TTF2, STK11, IFNAR1, PLAU, WNT3A, CD33, GATA3, CCNL2, PCSK9, AGER,
SHC1, TNFSF13B, CHUK, TIMP2, MB, RELA, LAMP2, CD1D, SOCS3, IRAK1, MFN1, AOC3, NPY, TLR5, ITGA4, NRP1, CD46, TLR1, ITGAE, CDK6, IDH2, HAMP, TGFB2, STAT6, CX3CL1,
EIF4EBP1, SCD, HBEGF, DDIT3, RIPK3, CLDN5, ACAN, IRF7, DNMT1, AXL, ABCC2, UCP2, TSPO, NOTCH2, PPIF, THBD, AQP2, VAMP2, PLCG1, RBPJ, ALPL, PNMA3, PDPN, TRPA1, AGO2,
EZH2, CTSL, FIS1, SIRT3, LY96, CCL20, MAPK14, DICER1, CD209, NR1H4, C4A, KCNJ11, SIRPA, PGK1, ICOS, GRIA2, AKT2, EGR1, IFNA2, ITGAL, CFLAR, TNFRSF4, TRPV4, OPRM1, WNT5A,
EPAS1, ITGA2, CLU, PRL, TREM2, DKK1, HDAC1, SLC6A4, ANXA1, IL2RA, CYP2E1, EPB41, TCHP, CFL2, BIN1, C1S, FGFR2, TEK, NGFR, EIF2S1, PVALB, HSP90B1, TERT, ABCC8, H6PD,
PMAIP1, DRD2, HSPB3, REL, KRT7, BNIP3, SERPINA1, NOTCH3, SLC5A1, ADORA2A, CAV3, CYP19A1, FUT4, NR3C2, AIM2, ALPP, TSC2, SNAP25, E2F1, ENO2, KRT5, GP1BA, SREBF2, TBP, KL,
TYR, SYN1, KRT19, NCSTN, DAG1, CCNA1, ATG16L1, ARF6, CD79A, PTGS1, TNFRSF11B, CD22, RAG1, ITGAV, DUOX2, HSPB1, MYOD1, RPTOR, AHR, TLR8, CS, MAP3K5, CDKN1B, CHEK1, CXCL11,
SLC9A1, MAP1B, LRP6, RAC2, CCRL2, DLL4, IRF1, MYOM2, NOD2, CD1C, HLA-B, WT1, TYROBP, SLC2A3, NFATC1, KCNJ2, KCNQ1, PSENEN, S100B, SLC1A2, RAD51, CR2, TGFB3, NR3C1, SLC3A2,
TNFRSF8, ISG15, MAF, PLA2G2A, MX1, CCR6, MT1E, STX1A, GLP1R, ALDH1A1, FLNA, HTR1A, TIGIT, APEX1, GOT2, SPHK1, PGF, CLEC7A, NLRP3, YAP1, ATG3, NCF4, CXCL13, TWIST1, SLC9A3,
BMP7, FGF23, NRG1, CA2, EP300, CDK5, KCNMA1, AREG, DLL3, PARK7, ARF1, EPHA1, CXCL2, SLC12A2, ACKR2, NCR1, PF4, AQP3, ABCG1, ATF4, TARDBP, MCU, MAP1LC3A, GPKOW, SLC7A11,
PTPN1, ANK1, SUCLG2, ARG2, CXCR5, WAS, SP7, EPHA2, PLA2G4A, MUC5AC, TYK2, DDX53, GHRL, PSMD5, MAP1S, LRP2, VAV1, FGFR3, TYRP1, ACSL4, CCL11, GP6, SMAD7, VEGFC, ACO2,
LGR5, NF1, LEF1, MYOG, HPGDS, DLL1, RAG2, HSPB2, FABP4, NOG, G6PC1, ACO1, CYP1A2, ITGA6, SLC16A3, SPI1, PTGER4, FCER1G, ALDH7A1, SELPLG, BCL6, PI3, FLOT1, ATP7A, IKBKG,
CCL21, TRPC6, CLTC, IDO2, IL9, MYH6, H2AX, JAK3, PLCG2, BMPR2, WNT1, FLT4, KLRD1, AMY2A, PPIA, CRH, ORAI1, ROCK1, AGRN, LPL, ABCB11, EIF4E, CTSK, SYT1, TFEB,
CYB5A, SCN1A, PRKDC, F2R, S100A8, SMPD1, PAX6, GUSB, GSDMA, LIF, P2RY12, KLRC1, SOCS1, DHFR, MOG, IL4R, DVL1, TRPC1, ITGA5, GLUL, VCP, JAG2, ALOX5, PRTN3, KRT18,
ILK, LOC107987479, CTTN, XPR1, ATG14, ANGPT1, GPT2, DNM2, SLC1A3, AMY1B, NPC1, AQP5, SH2D3A, ACP5, CXCR1, MUC4, C5AR1, IRS2, CYB5B, PNPLA2, CASR, IAPP, CD74, CYP2C9, ABCC4,
TRADD, CD83, TNFRSF1B, IFNA17, ACLY, FGF1, EFNB2, SLC11A2, RAB27A, FUS, MYCN, PPP1CA, PTK2B, STAT2, STING1, HLA-G, MMP8, BCHE, GJB2, CPT1A, CCL19, PANX1, C4B, KCNA2, HAVCR1,
GAD1, SGK1, RPS6, CTNND1, CYP1A1, PLAUR, PIK3R1, CBL, STUB1, SEC61A1, KRT8, RHEB, PLK1, CXCL5, CD79B, HCLS1, CD99, RPS6KB2, MMEL1, GNRH1, FTH1, COL18A1, SLC18A2, HLA-C, HSPA9,
CADM1, COMT, GP2, KRT14, GPBAR1, MGAM, ENTPD2, TG, VASP, ALPG, AGFG1, IRF4, HDAC2, PRKG1, CHD7, POSTN, DNMT3A, TLR6, CYP51A1, ANGPT2, ANO1, APH1A, TRAF3, BRCA2, ATF3,
RETNLB, AMPH, SOS1, HSPG2, AXIN2, SLC16A4, PPARD, CCR1, PIEZO1, IL11, BST2, DNAJB1, SPARC, S100A4, SLC5A2, ALCAM, EPRS1, EEF1A1, SCN9A, RICTOR, COL1A2, AMY2B, MSLN, RAPGEF3, CD82,
NR1I2, CALB1, CD3E, GRM5, CD200, IGF2R, NOX5, CLTCL1, S100A12, MBL2, SCN10A, IL1RN, SLC10A1, CSK, TTR, FOLR2, GNLY, HLA-DRB1, BIRC2, RPS6KA1, RB1CC1, ADRB1, TMC6, CLDN4, F11R

Gene list: Membrane
Double layer of lipid molecules that encloses all cells, and, in eukaryotes, many organelles; may be a single or double lipid bilayer; also includes associated proteins. (Gene Ontology, GO_0016020)
Link: http://amigo.geneontology.org/amigo/term/GO:0016020
